# positive regulation of engulfment of apoptotic cell

Organism: Mus musculus
Source: Gene Ontology annotations
Aspect: biological process
Evidence codes: IEA electronic annotation; IMP mutant phenotype; ISO sequence orthology

Any process that activates or increases the frequency, rate or extent of engulfment of apoptotic cell.

Genes annotated directly (2):
- Trem2 (triggering receptor expressed on myeloid cells 2): involved in, IEA; ISO
- Abca7 (ATP-binding cassette, sub-family A member 7): involved in, IMP PMID:16908670

Identifier: GO:1901076
Synonyms: positive regulation of engulfment of apoptotic cell corpse; positive regulation of engulfment of cell corpse; up regulation of engulfment of apoptotic cell; up regulation of engulfment of apoptotic cell corpse; up regulation of engulfment of cell corpse; up-regulation of engulfment of apoptotic cell
Parent terms: is a positive regulation of phagocytosis, engulfment; is a regulation of engulfment of apoptotic cell; is a positive regulation of apoptotic cell clearance
Regulates: positively regulates engulfment of apoptotic cell
